amantadine
Homo sapiens, DSigDB

Evidence: text mining of abstracts

Genes named with it (9):
- AATF (apoptosis antagonizing transcription factor): PMID 21800056, 24756517, 21428015, 24025056, 23917951
- EMCN (endomucin): PMID 23640582, 21688167, 20016036, 24793875, 21933546
- SLC22A1 (solute carrier family 22 member 1): PMID 21886172, 20477935, 20680652, 20680652, 24530383, 24530383
- IFNA17 (interferon alpha 17): PMID 20457015, 22755276, 23528258, 20815893, 24793264, 24937404
- GRM5 (glutamate metabotropic receptor 5): PMID 24960254, 24960254, 23853735, 23936777, 22722025, 23853029
- MTR (5-methyltetrahydrofolate-homocysteine methyltransferase): PMID 23151355, 22979982, 24963407, 20166093, 22592719, 21118738
- MAOB (monoamine oxidase B): PMID 20222132, 20222132, 24962891, 21033420, 24673985, 20195940
- ERBB2 (erb-b2 receptor tyrosine kinase 2): PMID 22140536, 22253652, 23717460, 20202427, 20210756, 23116793
- DDR2 (discoidin domain receptor tyrosine kinase 2): PMID 24141528, 21930873, 24824662, 23417276, 20441772, 22021174
